SAADR
Caenorhabditis elegans, Alliance of Genome Resources curated wild-type expression

Ring interneuron, anteriorly projecting process that runs sublaterally

Identifier: WBbt:0005005
Parent terms: is a SAA; is a head neuron; is a embryonic cell; part of ventral ganglion (ant)

Genes expressed here (42):
- sox-3 (Transcription factor sox-3): (Nematoda Life Stage, RNA in situ) PMID:26153233
- ceh-48 (One cut domain family member): (L4 larva Ce, in situ reporter) PMID:32814896
- srx-3 (7TM GPCR serpentine receptor class x (Srx) domain-containing protein): (Nematoda Life Stage, in situ reporter) PMID:29293491
- zfh-2 (Zinc Finger and Homeobox;Zinc finger homeobox protein 4;Zinc finger protein): (L4 larva Ce, expression assay) PMID:32814896
- ceh-9 (Homeobox protein ceh-9): (L4 larva Ce, in situ reporter) PMID:32814896; (Nematoda Life Stage, in situ reporter) PMID:33378642
- ceh-24 (Homeobox protein ceh-24): (L4 larva Ce, expression assay) PMID:32814896
- srh-15 (Serpentine Receptor, class H): (Nematoda Life Stage, in situ reporter) PMID:33378642
- ceh-100 (Homeobox domain-containing protein): (L4 larva Ce, expression assay) PMID:32814896
- pdf-1 (Pigment dispersing factor homolog pdf-1): (Nematoda Life Stage, in situ reporter) PMID:23143519; (Nematoda Life Stage, in situ reporter) PMID:33378642
- acr-15 (Acetylcholine receptor subunit alpha-type acr-15): (Nematoda Life Stage, in situ reporter) PMID:17081982
- ceh-30 (Homeobox protein ceh-30): (L4 larva Ce, in situ reporter) PMID:32814896
- ceh-58 (Homeobox domain-containing protein): (L4 larva Ce, expression assay) PMID:32814896
- acc-1 (Acetylcholine-gated chloride channel subunit acc-1;Ligand-gated ion channel 50): (Nematoda Life Stage, in situ reporter) PMID:26705699
- ceh-44 (Homeobox protein cut-like ceh-44): (L4 larva Ce, expression assay) PMID:32814896
- acr-2 (Acetylcholine receptor subunit beta-type acr-2): (Nematoda Life Stage, in situ reporter) PMID:33378642
- rig-5 (Ig-like domain-containing protein): (Nematoda Life Stage, in situ reporter) PMID:19341471
- unc-42 (Homeobox protein unc-42): (L4 larva Ce, expression assay) PMID:32814896; (Nematoda Life Stage, expression assay) PMID:34165428; 2 more
- gcy-2 (pseudo): (Nematoda Life Stage, in situ reporter) PMID:33378642
- lad-2 (Ig-like domain-containing protein;Neuroglian): (Nematoda Life Stage, immunohistochemistry) PMID:18195110; (Nematoda Life Stage, in situ reporter) PMID:33378642; 1 more
- ceh-88 (Homeobox domain-containing protein): (L4 larva Ce, in situ reporter) PMID:32814896
- ceh-41 (Homeobox domain-containing protein): (L4 larva Ce, in situ reporter) PMID:32814896
- rig-6 (Contactin rig-6): (Nematoda Life Stage, in situ reporter) PMID:19341471
- ceh-39 (Homeobox protein ceh-39): (L4 larva Ce, in situ reporter) PMID:32814896
- unc-17 (Vesicular acetylcholine transporter unc-17): (Nematoda Life Stage, in situ reporter) PMID:26705699
- glr-4 (GLutamate Receptor family (AMPA)): (Nematoda Life Stage, in situ reporter) PMID:33378642; (Nematoda Life Stage, in situ reporter) PMID:11222641
- grk-2 (G protein-coupled receptor kinase 2): (Nematoda Life Stage, in situ reporter) PMID:28968387
- ceh-21 (Homeobox protein ceh-21): (L4 larva Ce, in situ reporter) PMID:32814896
- ceh-18 (Homeobox protein ceh-18;POU domain protein): (L4 larva Ce, in situ reporter) PMID:32814896
- ceh-82 (Homeobox domain-containing protein): (L4 larva Ce, in situ reporter) PMID:32814896
- ceh-89 (Homeodomain-only protein): (L4 larva Ce, expression assay) PMID:32814896
- ceh-74 (Homeobox domain-containing protein): (L4 larva Ce, in situ reporter) PMID:32814896
- flp-12 (FMRF-Like Peptide): (Nematoda Life Stage, in situ reporter) PMID:15236235
- lin-41 (Protein lin-41): (Nematoda Life Stage, expression assay) PMID:35622497
- ceh-38 (Homeobox protein ceh-38;One cut domain family member): (L4 larva Ce, in situ reporter) PMID:32814896
- flp-7 (TPMQRSSMVRF-amide 2): (Nematoda Life Stage, in situ reporter) PMID:33378642; (Nematoda Life Stage, in situ reporter) PMID:15236235
- lgc-52 (Ligand-gated ion channel 50): (Nematoda Life Stage, in situ reporter) PMID:34388373
- npr-1 (Neuropeptide receptor npr-1): (Nematoda Life Stage, in situ reporter) PMID:12410311
- vab-3 (Paired box protein 6 homolog): (L4 larva Ce, in situ reporter) PMID:32814896
- lim-4 (LIM/homeobox protein lim-4): (Nematoda Life Stage, in situ reporter) PMID:10421632; (Nematoda Life Stage, in situ reporter) PMID:33378642; 1 more
- C15C8.4 (Alpha-2-macroglobulin RAP C-terminal domain-containing protein): (Nematoda Life Stage, in situ reporter) PMID:33378642
- unc-8 (Degenerin unc-8): (Nematoda Life Stage, in situ reporter) PMID:33378642
- nlp-49 (Neuropeptide-Like Protein): (Nematoda Life Stage, in situ reporter) PMID:30201834
